Organism: Homo sapiens
Source: DISEASES (Jensen lab), knowledge channel; confidence from 1 to 5

Genes annotated directly (12):
- APOA1 (apolipoprotein A1): confidence 4, AmyCo; UniProtKB-KW | confidence 5, MedlinePlus
- ITM2B (integral membrane protein 2B): confidence 4, AmyCo; UniProtKB-KW | confidence 5, MedlinePlus
- CST3 (cystatin C): confidence 4, AmyCo; UniProtKB-KW | confidence 5, MedlinePlus
- APOC3 (apolipoprotein C3): confidence 4, AmyCo | confidence 5, MedlinePlus
- GSN (gelsolin): confidence 4, AmyCo; UniProtKB-KW | confidence 5, MedlinePlus
- TTR (transthyretin): confidence 4, AmyCo; UniProtKB-KW | confidence 5, MedlinePlus
- SERPINA1 (serpin family A member 1): confidence 4, AmyCo | confidence 5, MedlinePlus
- SAA2 (serum amyloid A2): confidence 3, AmyCo | confidence 4, AmyCo; UniProtKB-KW
- SAA1 (serum amyloid A1): confidence 3, AmyCo | confidence 4, AmyCo; UniProtKB-KW
- PRNP (prion protein (Kanno blood group)): confidence 4, AmyCo; UniProtKB-KW | confidence 5, MedlinePlus
- APP (amyloid beta precursor protein): confidence 4, AmyCo; UniProtKB-KW | confidence 5, MedlinePlus
- INS (insulin): confidence 4, AmyCo; UniProtKB-KW | confidence 5, MedlinePlus

Genes annotated directly: confidence 5, MedlinePlus (313):
CYC1, CAV3, NAGS, PDHX, SLC46A1, GLDC, CYP2C9, PDSS1, SERAC1, FOXRED1, CALU, MPV17, IVD, ANGPTL3, TFR2, BOLA3, PPM1K, MTR, COQ4, SCN4A, AKR1D1, PNPO, BCS1L, HFE, NDUFV2,
MOCS1, MT-ND4L, DCXR, MMAA, MCM6, SLC25A15, NDUFB3, SLC19A3, ASAH1, NDUFS2, LCAT, UROD, COQ8A, ASL, GALT, OTC, HIBCH, FMO3, IGF2BP2, CP, HADHA, ABHD5, ACSF3, APRT, NDUFS3,
MT-ND4, HLA-DQA1, MT-TI, NGLY1, NDUFS6, ACAD9, ATP7B, UROS, NDUFA1, AGXT, COA5, NDUFA11, UCP2, FBXL4, PDHB, HAL, TPMT, PDSS2, CLPB, FASTKD2, SLC34A3, PRPS1, HGD, CFTR, PHGDH,
LIAS, MMADHC, TPI1, ALDOB, MMAB, TTPA, MT-CO3, FGF23, MVK, PET117, GPHN, PC, PCCA, ASS1, COX14, COX6B1, BTD, ALDH4A1, HSD3B7, GFM2, AASS, SLC6A8, CASR, DMP1, ECM1,
NDUFA9, UQCRB, SLC30A10, PGK1, FECH, COQ8B, DGUOK, LIPT1, UQCC2, ABCB1, ETHE1, IDH2, AGA, MT-TW, TIMM8A, CTSA, NAGA, PET100, MTTP, COQ9, ABCA1, IL6, MT-CO1, DPYS, SLC25A13,
COQ2, ITPR3, HAMP, F9, GLA, COA3, MTNR1B, MT-TV, MAT1A, ACOX1, NEU1, MAN2B1, PPA2, GFM1, PCCB, HLCS, AMT, NDUFA10, SLC16A1, TSFM, NDUFAF4, ACAT1, SLC25A20, ACADS, TTC19,
MT-TK, SUOX, ATP7A, NDUFA13, NDUFS4, TPK1, COX20, COA6, CTNS, CAT, ELAC2, NDUFAF1, LCT, AMPD1, COQ6, HPD, KL, RNF216, UGT1A1, SLC39A14, UQCRC2, NDUFB10, PRODH, MT-TL1, NDUFA2,
ALAS2, HLA-DRB1, ALDH5A1, TAT, SI, GNMT, HJV, CPT1A, LBR, HMBS, TRMU, TRIB1, MANBA, ARG1, D2HGDH, GAMT, AIFM1, DNAJC19, ACADM, SUCLG1, GCKR, AMACR, GNA11, UQCRQ, XDH,
GLUD1, CPS1, MTHFR, MT-CO2, AHCY, GALNT3, TIMMDC1, TK2, GALC, CBS, CLCN5, IARS2, HLA-DQB1, ALAD, CACNA1S, TWNK, G6PD, SDHAF1, TMEM126B, FARS2, SLC6A19, GALE, GTPBP3, ACADVL, NFU1,
PDP1, NDUFS8, HPRT1, COQ7, CYP2A6, FH, COX5A, FAH, TYMP, ECHS1, SAR1B, MAOA, DBH, CPOX, SLC22A5, PNPLA6, MCEE, MCCC2, CYP27A1, TCN2, RRM2B, NQO1, DLAT, MOCS2, GRHPR,
LDLR, NDUFAF3, PPOX, SUCLA2, SLC25A19, CYP4F2, MCCC1, NDUFB11, AUH, GGCX, PEPD, NDUFAF6, MTFMT, HOGA1, NDUFAF2, L2HGDH, APOB, COX8A, NDUFS1, FOLR1, POR, PNPT1, COA7, HSD17B4, SLC40A1,
DPYD, GSS, TAFAZZIN, FUCA1, TRPM6, LYRM7, PCSK9, ABAT, MMUT, COA8, MT-CYB, NDUFA12, LIPA, FTCD, SCO1, TM6SF2, PHEX, DHCR7, SLC25A1, MBOAT7, VKORC1, NDUFB9, EARS2, GNE, MTRR,
NUBPL, MOCOS, DDC, GALK1, OPA3, ABCC2, HADH, CPT2, DLD, SLC7A7, HADHB, OAS1, GATM

Genes annotated directly: confidence 4, UniProtKB-KW (209):
ABCA7, ADAM10, ADCY3, ADIPOQ, ADRB3, AFF4, AGPAT2, AGRP, AKT2, ALDOA, ALG1, ALG11, ALG13, ALG2, ALG3, ALG6, ALG8, ALG9, ALG9-2, ALMS1, ANGPTL8, ARL6, ARSK, ASIP, ATP13A2,
ATP6AP1, ATP6AP2, B3GLCT, B4GALT1, BBIP1, BBS1, BBS10, BBS12, BBS2, BBS4, BBS5, BBS7, BBS9, BCAR1, BSCL2, CAD, CAMLG, CAPN10, CARTPT, CAV1, CAVIN1, CCDC28B, CD38, CELA2A, CEP19,
CEP290, CFAP418, CISD2, CLCN6, CLEC16A, CLPS, CNR1, COG1, COG2, COG3, COG4, COG6, COG7, COG8, CPE, CTSF, DBN1, DCAF17, DDOST, DHRSX, DMXL2, DNAJC3, DPAGT1, DPM1, DPM2,
DPM3, DUT, DYRK1B, EDEM3, EIF2AK3, EIF2S3, ENO3, ENPP2, EPM2A, FCSK, FTO, FUT8, GALNS, GALNT2, GCGR, GCH1, GET4, GLIS3, GNAS, GPNMB, GSK3A, GSK3B, GYG1, GYS1, GYS2,
H0YJ60_HUMAN, HDAC8, HYAL1, IER3IP1, IFIH1, IFT172, IFT27, IFT74, INPP5E, INPPL1, INSR, KCTD7, KIDINS220, KIF7, LAS1L, LDHA, LEP, LEPR, LIPE, LZTFL1, MAFA, MAGEL2, MAGT1, MANF, MAPK8IP1,
MC4R, MCF2L2, MEFV, MGAT2, MIA3, MKKS, MKS1, MPDU1, MPI, MRAP2, MRPL39, NLRP3, NR0B2, NTRK2, NUS1, PCSK1, PCYT1A, PGAM2, PGM1, PHKA1, PHKA2, PHKB, PHKG2, PLAGL1, POMC,
PPARG, PPP1R15B, PPP1R3A, PPP5C, PRKAG2, PSEN1, PSEN2, PTF1A, PTPRN, PTPRN2, PTS, QDPR, RETN, RFT1, RFX6, SDCCAG8, SH2B3, SLC16A11, SLC16A13, SLC19A2, SLC2A4, SLC30A8, SLC35A1, SLC35C1, SLC39A8,
SLC6A14, SORL1, SRD5A3, SSR4, STAT3, STT3A, STT3B, STX5, SUGCT, TACSTD2, TBC1D4, TGFBI, TM2D3, TMEM165, TMEM67, TNFRSF1A, TPP1, TREM2, TRIM32, TRMT10A, TTC21B, TTC8, TUB, UCP1, UCP3,
UNC5C, VMA12, VMA22, VPS13B, VPS33A, WDPCP, WFS1, YIPF5, ZFP57

Genes annotated directly: confidence 5, MedlinePlus | confidence 4, UniProtKB-KW (119):
ABCC8, AGL, ALG12, APPL1, ARSA, ARSB, BCKDHA, BCKDHB, BLK, CCR5, CDKAL1, CEL, CLN3, CLN5, CLN6, CLN8, COG5, COX10, COX15, COXFA4, CTLA4, CTSD, DBT, DNAJC5, DOLK,
ENPP1, ETFA, ETFB, ETFDH, FOXP3, G6PC1, GAA, GBA1, GBE1, GCDH, GCK, GLB1, GM2A, GNPTAB, GNPTG, GNS, GRN, GUSB, HEXA, HEXB, HGSNAT, HNF1A, HNF1B, HNF4A, IDS,
IDUA, IL2RA, IL31RA, IRS1, KCNJ11, KCNQ1, KLF11, LAMP2, LDLRAP1, LPL, LRPPRC, MCOLN1, MFSD8, MT-ATP6, MT-ND1, MT-ND2, MT-ND3, MT-ND5, MT-ND6, NAGLU, NARS2, NDUFAF5, NDUFS7, NDUFV1, NEUROD1,
NPC1, NPC2, OSMR, PAH, PAX4, PDHA1, PDX1, PEX1, PEX10, PEX11B, PEX12, PEX13, PEX14, PEX16, PEX19, PEX2, PEX26, PEX3, PEX5, PEX6, PEX7, PFKM, PHYH, PMM2, PNPLA3,
POLG, PPT1, PSAP, PTPN22, PYGL, PYGM, SCO2, SDHA, SGSH, SLC35A2, SLC37A4, SLC3A1, SLC7A9, SMPD1, SUMF1, SUMO4, SURF1, TACO1, TCF7L2

Genes annotated directly: confidence 4, AmyCo (35):
- AZGP1 (alpha-2-glycoprotein 1, zinc-binding)
- LECT2 (leukocyte cell derived chemotaxin 2)
- C3 (complement C3)
- FN1 (fibronectin 1)
- ACTB (actin beta)
- SDC2 (syndecan 2)
- KRT5 (keratin 5)
- SEMG1 (semenogelin 1)
- ODAM (odontogenic, ameloblast associated)
- HBZ (hemoglobin subunit zeta)
- DCD (dermcidin)
- NPPA (natriuretic peptide A)
- APCS (amyloid P component, serum)
- AGRN (agrin)
- IAPP (islet amyloid polypeptide)
- CLU (clusterin)
- LGALS7 (galectin 7)
- EEF1A1 (eukaryotic translation elongation factor 1 alpha 1)
- SDC1 (syndecan 1)
- HSPG2 (heparan sulfate proteoglycan 2)
- GPC1 (glypican 1)
- APOA2 (apolipoprotein A2)
- KRT1 (keratin 1)
- HBB (hemoglobin subunit beta)
- SERPINA3 (serpin family A member 3)
- LAMA1 (laminin subunit alpha 1)
- KRT14 (keratin 14)
- ACTG1 (actin gamma 1)
- A2M (alpha-2-macroglobulin)
- ALB (albumin)
- LACRT (lacritin)
- SDC3 (syndecan 3)
- ACTA2 (actin alpha 2, smooth muscle)
- MFGE8 (milk fat globule EGF and factor V/VIII domain containing)
- C9 (complement C9)

Genes annotated directly: confidence 4, AmyCo; UniProtKB-KW (6):
- APOA4 (apolipoprotein A4)
- APOC2 (apolipoprotein C2)
- APOE (apolipoprotein E)
- B2M (beta-2-microglobulin)
- FGA (fibrinogen alpha chain)
- LYZ (lysozyme)

Term: ICD10:E8
